TCF12
Homo sapiens, Enrichr library Transcription Factor PPIs

Set type: proteins that physically interact with the named protein or belong to its complex

Genes (36):
TCF23 HAND2 BMF SOX8 PTF1A CREBBP ID1 NOTCH1 SRY EP300 TRIM33 TAF4 TCF21 TCF3 ID3 RUNX1T1 FOXH1 TCF4 SOX10 MSC CHD4 SMAD3 TAL1 RUNX1 ASCL1
ID2 OLIG3 HAND1 TAL2 SMAD2 TBP ASCL4 PRSS23 MYC UBC ELAVL1
